Organism: Xenopus tropicalis
Source: Gene Ontology annotations
Aspect: cellular component
Evidence codes: IBA biological aspect of ancestor; IEA electronic annotation; ISS sequence or structural similarity

Genes annotated directly (9):
- nup42 (nucleoporin 42): colocalizes with, IBA
- ctdnep1: located in, ISS
- brox (BRO1 domain and CAAX motif containing): located in, ISS
- chmp4b (charged multivesicular body protein 4B): located in, ISS | is active in, IBA
- mad1l1 (mitotic arrest deficient 1 like 1): located in, IEA | is active in, IBA
- syne2: located in, IEA | is active in, IBA
- chmp7 (charged multivesicular body protein 7): located in, ISS; IEA
- chmp2a (charged multivesicular body protein 2A): located in, ISS
- nemp1: located in, ISS; IEA

Genes annotated directly: located in, IEA (34):
- banf1
- rae1 (ribonucleic acid export 1)
- atr (ATR serine/threonine kinase)
- syne4
- nup155 (nucleoporin 155kDa)
- tor1aip1 (torsin A interacting protein 1)
- sigmar1 (sigma non-opioid intracellular receptor 1)
- tnpo3 (transportin 3)
- tmem170a (transmembrane protein 170A)
- kpnb1 (karyopherin (importin) beta 1)
- syne1
- ran (RAN, member RAS oncogene family)
- ist1 (increased sodium tolerance 1 homolog)
- nup58 (nucleoporin 58kDa)
- itsn1 (intersectin 1)
- tmem43 (transmembrane protein 43)
- lmnb3 (lamin B3)
- akap6 (A-kinase anchoring protein 6)
- lrrc59 (leucine rich repeat containing 59)
- zc3hc1 (zinc finger, C3HC-type containing 1)
- XB5993342 (provisional ortholog of IST1 factor associated with ESCRT-III)
- emd (emerin)
- rnf43 (ring finger protein 43)
- abcf1 (ATP binding cassette subfamily F member 1)
- tor1aip2 (torsin A interacting protein 2)
- napepld (N-acyl phosphatidylethanolamine phospholipase D)
- nell1 (neural EGFL like 1)
- rbm15b (RNA binding motif protein 15B)
- dst (dystonin)
- LOC100490733
- rnf180 (ring finger protein 180)
- lmnb2 (lamin B2)
- lemd3 (LEM domain containing 3)
- nup54 (nucleoporin 54kDa)

Genes annotated directly: is active in, IBA (32):
- tor4a (torsin family 4, member A)
- ltc4s.2 (leukotriene C4 synthase, gene 2)
- chmp6 (charged multivesicular body protein 6)
- mgst3 (microsomal glutathione S-transferase 3)
- tor1b (torsin family 1, member B (torsin B))
- ltc4s (leukotriene C4 synthase, gene 1)
- sun1 (Sad1 and UNC84 domain containing 1)
- parp16 (poly(ADP-ribose) polymerase family member 16)
- bnip3 (BCL2/adenovirus E1B 19kDa interacting protein 3)
- ipo8 (importin 8)
- tor2a (torsin family 2, member A)
- tor1a (torsin family 1, member A (torsin A))
- lmntd2 (lamin tail domain containing 2)
- sun2 (Sad1 and UNC84 domain containing 2)
- ipo7 (importin 7)
- lmntd1 (lamin tail domain containing 1)
- mgst2 (microsomal glutathione S-transferase 2)
- XB5796436 (provisional ortholog of microsomal glutathione S-transferase 3)
- XB5868338 (provisional ortholog of Sad1 and UNC84 domain containing 3)
- LOC100127860 (uncharacterized LOC100127860)
- alox5 (arachidonate 5-lipoxygenase)
- plpp7 (phospholipid phosphatase 7 (inactive))
- parp8 (poly(ADP-ribose) polymerase family member 8)
- mtmr6 (myotubularin related protein 6)
- ipo9 (importin 9)
- chmp5 (charged multivesicular body protein 5)
- parp6 (poly(ADP-ribose) polymerase family member 6)
- alox5ap (arachidonate 5-lipoxygenase activating protein)
- ipo11 (importin 11)
- slc67a1 (solute carrier family 67 member 1)
- chmp4c (charged multivesicular body protein 4C)
- bnip3l (BCL2/adenovirus E1B 19kDa interacting protein 3-like)

Further genes annotated to more specific terms (87):
aaas, adra1a, adra1b, ambp, atp1b4, bcl2, cept1, clic1, clmn, cnep1r1, cptp, dnajc1, eny2, erbin, gchfr, gin1, gle1, gltpd2, itprip, kash5, lbr, lmna, lmnb1, lypla1, maco1,
majin, mcm3ap, myof, narf, nav3, ndc1, noc4l, nrm, nup107, nup133, nup153, nup160, nup188, nup205, nup210, nup214, nup35, nup37, nup43, nup50, nup62, nup85, nup88, nup93, nup98,
nutf2, nxt2, osbpl3, osbpl6, osbpl8, plcb1, plpp6, ranbp1, ranbp2, ranbp3, ranbp3l, rbm15, rchy1l, rnf13, sec13, seh1l, sephs1, sirt1, slc75a1, sort1, spast, sumo1, syne3, terb2, tm7sf2,
tmem120a, tmem120b, tmem147, tmem168, tmem18, tmem38a, tmem53, tmem97, tpr, unc50, xpo4, xpo7

GO term: nuclear envelope
The double lipid bilayer that encloses the nucleus, separating its contents from the cytoplasm. It consists of an inner and outer nuclear membrane, with an intermembrane space (20-40 nm wide, also called the perinuclear space) between them. The envelope is supported by the nuclear lamina and contains nuclear pore complexes, which regulate molecular transport.
Identifier: GO:0005635
Parent terms: is a organelle envelope; part of nucleus; part of endomembrane system
Child terms with annotated genes: nuclear envelope lumen (1); nuclear pore (40); nuclear lamina (5); nuclear membrane (80); microtubule organizing center attachment site (7); nuclear membrane protein complex (7)
